# PSS008

Organism: Homo sapiens
Source: Harmonizome dataset DepMap CRISPR Gene Dependency
Set type: cell line
Association: gene-cell line associations by sensitivity of cell line to gene knockdown
Measurement: relative cell proliferation

Osteosarcoma cell line (Cancer Dependency Map)

Genes (1245):
ZKSCAN4, PHLDA3, DLX6, WWOX, NRG3, CA8, ABHD17C, FEZ2, DNAJB9, SLC9A4, LILRA4, DNAJC25, CDH22, PARP12, MAP7D2, HOXD1, GOPC, WRNIP1, CALU, SIX2, CLEC3B, SESN1, TIA1, MICAL2, SLC13A4,
ETFA, UBAP1L, VSTM2B, DCN, HSPB6, SH2D3A, TMEM256, DRC5, PDE6A, PGM1, FBXW8, CFAP73, CDADC1, P3H2, STK32C, TXNDC2, ANGPTL4, PKIB, HPS3, TIGD2, KCNT1, ZNF397, LHCGR, S100A4, IGIP,
MYOT, TP53AIP1, FBXW4, METTL18, MPP4, EPB41L1, GSPT2, ODAD2, TMEM185A, CA4, MARCHF10, CYP2J2, PCDHB16, TRH, TNFSF9, SYCE1L, LONRF2, PROCR, MPND, H3C2, CEP70, GSTA4, KCTD18, ENDOD1, COL11A1,
TMEM205, AKR1B1, LVRN, ZFHX4, ADAMTS2, CHCT1, FKBP7, METTL13, TYW2, EVC, TSBP1, CNIH1, DRC11, ARHGEF10L, TERF2IP, APEX1, ZBTB8A, DGAT2, KCTD16, PDE3A, MBLAC2, SPIRE2, TACC2, DCAF10, ZNF248,
SLC22A2, RTL8B, IFNAR1, TBC1D32, MATN4, IL34, UCMA, PI4K2B, CDH18, SYTL3, SELENOV, HGD, CDH7, EYA2, ZNF671, H3C10, SPIRE1, GZMB, SNAP47, ZNF556, PIERCE1, SLC22A3, IRGQ, IDO1, FBXO33,
IRF2BPL, FPGT, ZFAND1, LIX1L, MGAT4C, CA12, SHROOM3, NEK9, NHLRC3, RASL10A, PLPP7, FAM177A1, PBDC1, THBS1, PHRF1, DPH7, MLNR, CES3, TTC38, ERO1B, OVCA2, C11orf91, FOXF2, SH2D1B, OTUD1,
CHST13, CRACR2B, HLA-DQA1, MOB3C, FBXW5, JMJD4, SULT1C2, IFITM1, PREP, UPB1, DHRS4, KLF13, ZNF121, SMIM8, FAM217A, LGALSL, POGLUT3, TMEM151B, ECI1, POFUT4, INSIG1, MAOA, GNAO1, ADGRG3, GPR83,
KRT20, ACTA2, ESRRB, NRARP, TMEM243, STK24, RDH14, WWP2, NPHP4, TMED9, PURA, SIGLEC7, HOMEZ, MMP26, RGS14, TULP4, AREG, SFXN4, TMEM223, KCNMB4, MSRB1, DKK3, FRMD8, MYCT1, MSRB2,
CREB3L4, SH3BGRL2, PPM1H, OSCAR, RSPO3, PTPN3, TNIP3, HYI, RNF34, GPR158, CH25H, NTHL1, CHRNA1, UBR3, RAB4A, NR0B1, H4C3, MADCAM1, MAIP1, MGST2, MPC2, HSD17B11, CTNND2, EIF1B, ROPN1L,
FAM171B, G0S2, RTN1, SPRYD7, LRRC49, CDKL5, LAMA5, TRIM63, IGF2, LRCH2, GSG1, NNMT, ZDHHC15, NUDCD2, CRABP2, CIMIP4, HOXB6, TALDO1, C1orf56, SLCO1B3, OR2Y1, HES4, SERPINB10, ACSS2, PIGX,
TGOLN2, BFAR, CUTA, GMPR2, ABHD2, SCAMP4, NDST2, C1orf52, EEIG2, QTRT1, PPP1R3E, DEFA4, TRIP11, PPM1E, C1orf159, MUC22, ATPSCKMT, ZNF665, TOR1A, TMED4, OCA2, PITHD1, MAP6, CD22, SCTR,
ADGRB1, ZNF582, METTL25, SIKE1, MYCBP, ACYP1, ISLR2, ZNF587B, KLRF2, DDO, DFFA, RAB11FIP5, ASB18, IMMP1L, LMNTD2, KIAA1328, SRA1, TK2, LRRC57, MYRIP, SOAT2, MAPK4, DYRK1B, DTNA, FN1,
DLX5, CFAP141, PABIR3, FER1L6, PPP1R35, RBM15B, KCNMA1, GIGYF1, WNT6, PRCP, WNT5A, MAP7D1, DDB2, MAPRE2, PCDH20, HEPACAM2, DRD2, RPL3L, TSPAN13, JPT2, ZNF84, HNRNPDL, SIX1, PHYHIPL, MISP,
DCLRE1A, SLC30A7, CCDC198, CARD18, SOCS7, FBP1, TRANK1, IGDCC4, DNAJC5, SCRN3, PRRX1, STPG4, MTHFS, FBXO3, HRH3, SPIN4, ADAMTS9, CCDC170, SUB1, THSD7A, NDUFA12, SWAP70, DPYSL2, MLYCD, CNIH3,
ATP2A3, EHD2, CBLN2, TMEM26, MYF6, ZNF41, ZIC5, PLXNC1, CCN4, MOCOS, ADAM8, SERPINA6, LURAP1, PRDM14, LBX2, DPY19L3, RAB3A, RTL9, ARHGEF25, GPANK1, LTB4R, PAEP, CBLB, BCKDK, DLC1,
UHMK1, FAM149B1, AIF1L, TSPYL4, AP1G2, LAMC1, CERS4, EHMT1, GABARAP, PDGFD, LCN6, ARHGAP15, DHRS1, CD3E, PDE6C, VAX2, HIPK1, ZNF22, PAN3, PCSK1, UBTD2, CFHR1, CA2, PCDHB13, HOXD11,
PRMT6, GRTP1, PKLR, SLC4A4, CCSER2, TRHDE, TREX2, IRF2BP1, ZNF234, GZMM, SYNC, GABRB2, DUSP1, NHERF2, C1orf122, IL36B, FLT4, TGFA, ANKRD39, GUSB, MTARC2, SPATA20, CHD9, TRIM54, TUBA1A,
JMJD7, ULBP3, CNDP1, SHISAL2B, DBX2, LYSMD2, TRIM25, ZNF599, GPX8, TMC6, BEND2, CDS1, EDIL3, RUNX2, HMHB1, CAPN2, CASD1, GPR88, KLK8, TNFRSF13C, OR8B3, SAG, TMEM182, FGFBP3, PRPS1L1,
IQSEC2, RAB11B, ANK3, NLRP5, LRRTM1, GRPEL2, WNT16, ING2, DRC8, SLC37A2, HMGXB4, EEA1, C5orf46, CAPN13, CIDEB, CARNS1, ZNF77, GRAMD1A, SV2C, NANOS1, ADO, INSC, SIX5, KLC3, RETREG1,
DHH, TMEM238, UAP1L1, USP43, OR51Q1, PRSS12, ALOX12, IDNK, MVP, CLCN1, TBC1D24, LIPK, SIK1, NR2C1, PRDX4, CFAP57, ACTN2, HACD2, KRT5, CDH9, VSNL1, TEX47, C2orf69, ZNF227, TACO1,
DPYD, HS3ST3B1, SH3BGRL, SPNS3, PRRT2, LRRC74A, SSTR3, RNF181, FBXO31, PRXL2C, RAP1GAP2, DIPK1A, GNG11, FANCA, GCNA, B4GALNT1, HEXD, CARMIL1, C1RL, TMEM38A, RNF135, TSPAN15, RGS8, SLC9B2, ALX4,
S100A6, GABRA2, EREG, TCERG1L, WDR83OS, ELOVL7, ACP6, C10orf67, PAK5, IL17RC, ATP5MK, GAS1, SPACA9, FANCE, SAC3D1, TNR, KRTAP1-4, CYP2B6, GNB4, SLC39A3, TTLL9, PTGES2, NOCT, HECW2, SUN3,
STX10, CORT, RNF151, C6orf118, ADAMTS8, CLIC5, LCTL, MAOB, EDEM2, IL17D, IFT172, CPLANE1, YWHAG, C2orf68, KLHL18, PRKAR1A, PLEKHA4, PARPBP, SNTB2, IL9, RAB3D, C8orf82, GID4, CALHM5, PCDHB15,
ZNF579, MLEC, ZNF764, NALF2, ZNF700, SWSAP1, IPCEF1, RFX2, ZNF454, TMEM44, CAPSL, CDCA7L, MGA, UBQLN2, SLC2A4, ANO3, NACAD, MAPK8IP1, KCNK4, UBAC2, NUAK2, PCMT1, SIX4, MTFP1, TKFC,
THTPA, CLK1, ABHD3, SLC4A1AP, CLK4, ATXN1, SOX14, LTBP1, POU4F1, THUMPD3, SEMG2, IL36RN, WFDC10A, SLC36A3, STK38L, LYVE1, CRX, OTUD6A, TMEM50A, PRSS37, PRDX5, ZP4, PNPO, FANCF, CEP164,
NUP62CL, MTARC1, SLFN14, ZSWIM2, NSMF, ADAMTS6, CLIC3, FOS, PROSER2, LIMD2, LRRC3, KBTBD3, RNF169, NOTO, F7, CLDN25, ARMCX5, LRAT, HBM, SSUH2, SPINK13, ZDHHC12, KRTAP13-2, RNF139, ADGRG5,
LCK, CRYGA, PGBDF, PIBF1, ERCC8, ZIC4, ST3GAL3, TMIGD2, LTAP1, NTS, ESYT1, LGI2, INHBA, TYSND1, TUSC1, EVX1, MOBP, ARAP2, ISM1, SMG8, ZNF445, WFDC10B, ZNF527, GSTK1, UCN,
USP6, GSC, KLK4, EIF4E2, CHM, METTL27, ANXA6, ZNRF2, PLEKHH3, B9D2, EDN3, RXFP3, GPR82, TLR1, TTLL10, COL9A3, MS4A10, ATP8A2, SDC2, AKTIP, CHRAC1, GPM6B, CD248, PNMA5, SLC30A1,
ZNF112, ST6GALNAC3, BTNL8, ANKRD30B, ZC3HAV1, TMX4, CHN2, KLHL34, ACSS1, TRPC5, APLF, MN1, MARCKS, MSH3, ALPP, CKB, LIN9, LMTK1, FIBP, FBXO6, TRPC6, ZNF865, ATRX, ARRDC2, METTL2A,
FMC1, CLU, DPY19L1, GNMT, ASAH2, ALKAL2, FAN1, CES4A, PIGP, PCDH19, PPP1R27, PSPC1, ADAMTS10, LRTM2, THNSL1, TAMALIN, ALDH2, RNASE9, KLRG2, LZTS1, RTL4, CFAP276, CCDC27, IGFLR1, NAGS,
PCDHA6, LRRC73, IL22RA1, DNPH1, DAG1, GALNT15, KRTAP9-6, MBD4, NES, PPP1R26, GRXCR1, FAM9C, IFIT5, SELENOW, RFXANK, DMD, RSBN1, FHOD3, DSC1, DSG4, OVOL1, DYSF, TMEM17, ATAT1, TMEM131,
ARRB1, MPZL1, USP13, CD36, KLF2, ANGPTL7, SRGAP3, EGR2, SCARA5, AQP11, NOS2, RGS22, FBXO2, LMOD1, GBGT1, FAM124B, RPS6KA5, PHYKPL, WDR44, KLHL2, ISX, PIP5K1C, ACTL10, GSTM4, DCAKD,
TRIM16, P2RX4, CBR3, DNASE1L3, TOGARAM1, GK5, FAM110C, CATSPER1, PLEKHO2, BID, SNTG2, CCNE1, DPCD, RNF157, HEY2, SEL1L3, SPATA33, DNAJB2, DAPK2, TIMM21, SDC3, SMPD2, PRKAB2, C8orf48, LIN7C,
FRYL, CCDC34, ALG12, RIPPLY3, APOBEC3B, MYH14, COCH, FCER1G, KRT31, OR9Q2, PMP22, TMEM215, ODAD3, NUDT16, BSCL2, MARCHF3, NEFH, BBLN, CPNE6, EMILIN3, DLL4, CAVIN3, IL17RA, ERCC1, CHST14,
PLAU, KCNS2, INPP5B, COL6A1, GOT1, ACTG2, CXCR3, NUMBL, LCN9, HLA-DOB, GUCY1A2, CNPY2, PTPRG, EDA, TAPBP, KCNA5, SLC25A18, KRTAP12-3, CITED4, SNAI2, SIGMAR1, FOXN4, HOXB7, HOMER3, UHRF2,
CBLL2, TNNC2, LIN7A, BAAT, EXTL2, IRS1, NUDT17, RELCH, DEPTOR, RILP, CCNO, GLDN, ICOSLG, ZNF551, SLC24A5, ADIRF, CLCNKA, ADGRE1, XKRX, REXO5, PIGM, DUSP21, EFNA3, GPR34, MAST1,
OR8B8, PLIN5, DAPK3, FZD5, LANCL3, ANP32E, SIRPD, CFH, PDZRN3, FASTKD3, TESMIN, RNF212B, GKAP1, MOSPD1, RAB33B, H2BC18, FGF17, RNF11, TEKTL1, S100PBP, JOSD1, PAXX, GPR119, SERINC2, PATE2,
ALDOC, PCDHB2, SLC24A3, CD109, DIPK1B, IGFBP3, UBXN2A, PSD3, CUL4B, OOSP2, DERL2, PAH, DENND6B, SGK2, RWDD3, ZNF326, SNX12, AP4E1, TCFL5, LAYN, CYB561D1, CBFB, EPHA8, WDTC1, TGFBR2,
OPN1LW, TENT5A, ECE1, C14orf93, TGFB1I1, C16orf86, PIP4P1, IL1RAP, PNPLA7, SLC37A3, WHR1, KDM7A, FN3KRP, RBBP9, HNRNPA0, TMEM101, NFATC3, DRD4, TLR5, ARSH, SLN, SCML2, ESAM, KRTAP21-2, XK,
ZNF708, ZNF438, OR8S1, BMAL2, CPZ, ZFHX3, H1-2, NLGN4X, FEM1A, GIGYF2, SYTL2, NR1D2, LMO7, CERCAM, EPHB2, TRAF7, ROBO2, AKIP1, PRSS35, TRPV3, SORL1, OBSL1, BDH1, QSOX1, PARP16,
PTPRM, ZNG1A, OR5H6, YIPF7, EGR4, B3GAT1, CEBPD, MPO, TNFRSF6B, ZBTB49, ARL4D, GTF2IRD1, ABI3, RBM38, FGL2, H2AC25, DNAJC12, ZSCAN4, FILIP1, NEMF, INO80E, KRTAP20-2, ZSCAN18, GNRH1, URGCP,
MIXL1, DNAJB11, NOG, OR2A12, PLAAT2, WFIKKN1, ZNF474, RAB12, RHOBTB1, SLC25A31, BRMS1L, MRM1, ASZ1, ZFP90, DOCK11, RCN2, SLC25A22, EML5, COX7B2, PLEKHG2, SPPL2A, KIAA0232, ZNF225, HAGH, KLHL35,
EFCAB12, ATF7IP2, ZNF324, MACROH2A1, THUMPD1, ZNF785, EDEM3, SNX17, LRRC75B, PMS1, PRSS16, EDNRB, HOXC11, ONECUT3, ZNF185, VPS26C, TDRD3, HERC5, MANEAL, VCAN, TOR1B, TFF2, RAB8B, BTN3A3, HOXA10,
SLC19A2, ASPRV1, TBC1D17, ZC3H12B, MAGEB1, SOX13, SLC16A4, LY86, VCPKMT, LECT2, GADD45G, LRRC26, LCE3A, LGALS7, SOS2, MINDY3, PNPLA1, ZNRD2, GPR78, CLCN4, FBXO16, CIZ1, TAS2R30, BBS4, HNRNPH2,
ZNF692, FAM168A, LMO4, UBTD1, SLAMF9, BLOC1S6, PLCB3, BCKDHB, MRI1, CELA3B, RIN1, CLEC2L, NOTCH1, SMAD3, KRT81, RFX5, TOP3B, CIMAP1B, SDHAF3, SIRT7, ABHD11, BCAT1, CZIB, SPIDR, ZIM3,
DBNDD1, LHX4, THBS4, MOAP1, FANCM, ETNK2, IRS4, SERINC5, PTX3, MT1X, ABCB6, CALCA, USP53, CCPG1, SLC14A1, ARRDC1, GJA4, NFKBIE, NKX2-3, LTN1, DSP, FAR2, RAB11A, SLC30A9, RASSF4,
SPP1, ROR1, CHIC1, TACSTD2, C11orf87, ALX1, ARL4C, CYTH4, PCDHGA10, CDSN, MNS1, SEMA4G, COIL, REEP1, RMND5A, MGARP, SELENOH, PAQR3, HNRNPR, PCLAF, VEGFA, PABPC4, GRXCR2, TMEM129, PTPN4,
GLT6D1, TMEM150C, C7orf25, CYP27B1, CCDC9, SMPDL3A, MLLT6, CCDC117, DDN, CDC50B, RAD18, PUDP, PSRC1, P3H1, PARP10, RGN, CKS2, NFKBID, DUSP3, GNAQ, MYLK, SLC2A7, PSME2, HCN3, MAN2A1,
CCN6, SGPP1, COX6B2, DNAJC6, SIPA1L3, TMEM33, ZBTB24, ZNF211, LBX1, SAMD12, RSAD1, TGM2, PYGO1, HOXC10, FKBP1A, TAS2R5, H2AC7, CRISP2, CCSAP, QPRT, MGME1, DCUN1D4, PTTG1, COMMD5, PGBD4,
SRSF5, BSN, IGF1, CD58, CCDC160, NIPSNAP3A, MIOX, TMEFF2, SNCA, MTFR1L, RBM43, EEF1AKMT3, NALF1, SCNN1D, TRIM8, NAV1, CENPB, POLE3, LGR5, DUSP13B

Link: https://depmap.org/portal/cell_line/ACH-002471
